Gene set: Cardiac Lymphoma
Species: Homo sapiens
Database: Enrichr library DisGeNET
Set type: genes associated with a disease
Resource: https://www.disgenet.org

Genes (28):
- ABCB1 (ATP binding cassette subfamily B member 1)
- B2M (beta-2-microglobulin)
- BCR (BCR activator of RhoGEF and GTPase)
- BRAF (B-Raf proto-oncogene, serine/threonine kinase)
- CCND1 (cyclin D1)
- CD27 (CD27 molecule)
- CD40 (CD40 molecule)
- CDKN2A (cyclin dependent kinase inhibitor 2A)
- CKS1B (CDC28 protein kinase regulatory subunit 1B)
- CRP (C-reactive protein)
- FAS (Fas cell surface death receptor)
- FGFR3 (fibroblast growth factor receptor 3)
- IGH (immunoglobulin heavy locus)
- IL6 (interleukin 6)
- IL6R (interleukin 6 receptor)
- LIM2 (lens intrinsic membrane protein 2)
- MAFB (MAF bZIP transcription factor B)
- MDM2 (MDM2 proto-oncogene)
- MYC (MYC proto-oncogene, bHLH transcription factor)
- NCAM1 (neural cell adhesion molecule 1)
- PTEN (phosphatase and tensin homolog)
- RASSF1 (Ras association domain family member 1)
- RB1 (RB transcriptional corepressor 1)
- SAT1 (spermidine/spermine N1-acetyltransferase 1)
- SFRP1 (secreted frizzled related protein 1)
- SFRP5 (secreted frizzled related protein 5)
- TP53 (tumor protein p53)
- VEGFA (vascular endothelial growth factor A)
